GO term: negative regulation of D-glucose transmembrane transport
Species: Macaca mulatta
Database: Gene Ontology annotations
Description: Any process that decreases the frequency, rate or extent of glucose transport across a membrane. Glucose transport is the directed movement of the hexose monosaccharide glucose into, out of or within a cell, or between cells, by means of some agent such as a transporter or pore.
Identifier: GO:0010829
Synonyms: negative regulation of glucose transmembrane transport
Parent terms: is a regulation of D-glucose transmembrane transport; is a negative regulation of transmembrane transport
Regulates: negatively regulates D-glucose transmembrane transport
Child terms with annotated genes: negative regulation of D-glucose import across plasma membrane (7)
Aspect: biological process
Evidence codes: IEA electronic annotation

Genes annotated directly (3):
- CTNND1 (catenin delta 1): involved in, IEA
- INPP5K (inositol polyphosphate-5-phosphatase K): involved in, IEA
- PRKCB (protein kinase C beta): involved in, IEA

Further genes annotated to more specific terms (7):
- CERS1 (ceramide synthase 1)
- PID1 (phosphotyrosine interaction domain containing 1)
- ENPP1 (ectonucleotide pyrophosphatase/phosphodiesterase 1)
- APPL2 (adaptor protein, phosphotyrosine interacting with PH domain and leucine zipper 2)
- LEP (leptin)
- GRB10 (growth factor receptor bound protein 10)
- PEA15 (proliferation and apoptosis adaptor protein 15)
